Organism: Pseudomonas aeruginosa PAO1
Source: Gene Ontology annotations
Aspect: molecular function
Evidence codes: IBA biological aspect of ancestor; IDA direct assay

Genes annotated directly (2):
- fimT (type 4 fimbrial biogenesis protein FimT): enables, IDA PMID:18174131
- pilU (twitching motility protein PilU): enables, IDA PMID:18174131; IBA

Further genes annotated to more specific terms (2):
PA0099, PA1865

GO term: DNA endonuclease activity, producing 5'-phosphomonoesters
Catalysis of the hydrolysis of ester linkages within deoxyribonucleic acids by creating internal breaks to yield 5'-phosphomonoesters.
Identifier: GO:0016888
Synonyms: endodeoxyribonuclease activity, producing 5' phosphomonoesters; endodeoxyribonuclease activity, producing 5'-phosphomonoesters
Parent terms: is a DNA endonuclease activity; is a hydrolase activity, acting on ester bonds
Child terms with annotated genes: deoxyribonuclease I activity (1); 5'-flap endonuclease activity (1)
